# geranylgeranyl diphosphate synthase activity

Organism: Nakaseomyces glabratus CBS 138
Source: Gene Ontology annotations
Aspect: molecular function
Evidence codes: IEA electronic annotation

Catalysis of the reaction: (2E,6E)-farnesyl diphosphate + isopentenyl diphosphate = (2E,6E,10E)-geranylgeranyl diphosphate + diphosphate.

Genes annotated directly (1):
- ERG20 (bifunctional (2E,6E)-farnesyl diphosphate synthase/dimethylallyltranstransferase): contributes to, IEA

Identifier: GO:0004311
Synonyms: farnesyltranstransferase activity; geranylgeranyl pyrophosphate synthase activity; geranylgeranyl pyrophosphate synthetase activity; geranylgeranyl-diphosphate synthase activity; geranylgeranyl-PP synthetase activity
Parent terms: is a prenyl diphosphate synthase activity
